# ZNF142 (zinc finger protein 142)

Organism: Homo sapiens
Source: ChEA3 tissue library, osteoblast
Content: genes co-expressed with the factor in samples of this tissue

Co-expressed genes (300):
PRRC2A PPRC1 HIRA SRCAP DENND4B DAGLA SCAF4 POM121 MAML1 TNPO2 ATG9A ARID1A ZNF629 NUP214 XPO6 QSOX2 KMT2D EIF4G1 WIZ CHERP CPSF7 NCOA5 ANKRD52 TMEM109 HCFC1
NCOA6 MCM3AP CCAR2 DROSHA CASKIN2 PRRC2B DGCR8 ZNF777 WDR82 CARM1 BCL9 SPEN ZNF592 ZBTB39 MARK2 ZNF384 GTF3C1 GPATCH8 MUM1 STRN4 FKBP15 ZNF764 SMG7 ZNF512B DNAJC14
PHF8 MORC2 AKAP1 NFRKB TRRAP POM121C UBAP2L ZNF202 CIC SRPRA SLC41A1 MIEF1 PHF2 UBE2O SETD5 MED1 YTHDF1 HIC2 PTPN23 DCAF1 CASP2 SMARCA4 NOL6 PYGO2 SEC16A
PPIL2 ZNF473 ADNP EP400 MED22 FOXJ2 SMARCD1 SETD1A CTCF RTEL1 RPTOR ATP11A TAOK2 UBN1 LL0XNC01-240C2.1 NECTIN1 ATXN1L EDC4 ARHGAP39 POLR2A FOXK2 ATP13A1 MED24 TAF4 SF1
BRD3 ATXN2L RP11-281O15.7 UBTF ABCF2 TBC1D13 GPC1 PDCD11 RIPOR1 RUSC2 NAT10 ATN1 CHST10 SART3 BRPF1 SP2 POLR1A FAM168B PROSER1 TATDN2 USP36 ANO8 SARM1 GBF1 ZDHHC5
NACAD ZNF668 PLAGL2 ELF4 ZBED4 CDK12 ZMIZ1 LARP1 COX10 FAM193A SLC7A1 DNAJC11 RTL6 GCN1 SRRT FSCN1 TCF3 FAM78A MARS1 SEC24C NRF1 RNF4 IGHMBP2 ZNF646 MBD1
ZNF317 AC093838.4 EP300 FRS3 MICALL1 POFUT1 RRBP1 KIF7 ABCB8 NDOR1 CHD4 PRPF8 SUN2 SMPD4 EXTL3 PIGO C2CD2L CAD PHAF1 ADGRA3 BRD2 GOLGA2P10 LARP4B MYBBP1A RRP1B
SRC CRAMP1 ERBB2 CLPTM1 PRCC PCBP4 CAMSAP1 SMG9 PRR12 QRICH1 RAVER1 FHOD1 SYVN1 MADD WASF2 WDR6 KDM2A CNNM4 PHF12 GATAD2A ANKS6 PCNX3 GNA11 NPRL3 AGK
GPAT4 CEP170B GEMIN5 DOT1L HNRNPA1P16 RAI1 FAM53B MTCL2 TMEM184B MED12 CHD8 SLC5A6 ANKRD13B PIP4K2B PHF13 NAF1 BRD4 FGFRL1 MPRIP SMG6 ZNF609 MED15 FOXO3B HEATR6 UBA1
RNF216 MYH9 MEX3A RHOBTB2 XKR8 XPO7 ANKRD11 FGD1 HMGXB4 URB2 JUN PRDM4 CSRNP2 KLC2 POGK SRF KANSL3 CCDC97 ZNRF3 VANGL1 C19orf44 CS ELMO2 RERE DAG1
XPO5 SAMD1 FBRS NFYA AREL1 ZNF574 STRIP1 SLC27A4 TEX261 PRDM2 PI4KB SCAMP2 SYN1 ZMIZ2 ATXN7L3 TBC1D25 NUP62 SLC45A4 LARS2 RIC8A DDN SEPTIN9 UBE2Z LRFN1 DHX9
BAIAP2 AMER1 DHX38 TESK1 SLC4A2 ZNF318 MTF1 PPP6R1 DGCR2 ZBTB45 ARHGEF1 N4BP1 ZNF239 TFCP2 CBL TUT1 GLYR1 IKZF4 RBM10 EARS2 CRTC3 IPO4 ATP5MF-PTCD1 ARHGEF40 BCL9L
